RNA metabolic process
Candida tropicalis MYA-3404, Gene Ontology annotations

The cellular chemical reactions and pathways involving RNA, ribonucleic acid, one of the two main type of nucleic acid, consisting of a long, unbranched macromolecule formed from ribonucleotides joined in 3',5'-phosphodiester linkage.

Identifier: GO:0016070
Synonyms: RNA metabolism
Parent terms: is a nucleic acid metabolic process
Child terms with annotated genes: mitochondrial RNA metabolic process (3); tRNA metabolic process (68); RNA catabolic process (10); RNA modification (25); mRNA metabolic process (23); rRNA metabolic process (21); snRNA metabolic process (3); sno(s)RNA metabolic process (1); RNA biosynthetic process (197); RNA decapping (1)
Aspect: biological process
Evidence codes: IEA electronic annotation

Genes annotated directly: acts upstream of or within, IEA (10):
- TIF5 (translation initiation factor eIF5)
- CWC22 (U2-type spliceosomal complex subunit)
- TIF4631 (translation initiation factor eIF4G)
- SUB2 (ATP-dependent RNA helicase)
- RNH35 (ribonuclease H2 catalytic subunit)
- CTRG_01200 (uncharacterized protein)
- SGD1 (Sgd1p)
- CTRG_00666 (2',3'-cyclic-nucleotide 3'-phosphodiesterase)
- GCR3 (Gcr3p)
- GCD6 (translation initiation factor eIF2B catalytic subunit epsilon)

Further genes annotated to more specific terms (244):
STP2, MPP10, ZNC1, CTRG_03566, CTRG_01091, DBR1, CTRG_04230, ROB1, POP4, CTRG_01168, CTRG_00764, NAM7, FRS2, SUA72, TFG1, ILS1, CTRG_00281, SEN1, ZCF29, ZCF5, CTRG_02971, RPO26, TBF1, CTRG_04192, CTRG_01737,
CTRG_00760, MST1, ZCF10, CTRG_03709, CTRG_02712, PRP39, RPC11, FRS1, ZCF24, GCN5, SMX4, CTRG_06141, NOP1, CTRG_02369, RCL1, CTRG_05839, CTRG_05399, CTRG_04943, CTRG_04449, THG1, CTRG_00060, CTRG_00454, GUS1, RTF1, RPO41,
PUS4, FHL1, ZCF26, CTRG_00358, NAM2, UTP21, TAF60, ZCF38, ALA1, DPS1-1, TYS1, PRI2, CTRG_02271, CTRG_00375, MSM1, TBP1, PET127, MSU1, CTRG_03507, CDC68, CTRG_00789, NGG1, CTRG_05125, CTRG_05159, CTRG_05358,
MTO1, SMM1, CTRG_03551, CTRG_01418, MSW1, GRS1, CTRG_00538, CTRG_03547, SET2, CTRG_04074, SUC1, ZCF13, FGR27, CTRG_04758, CTRG_03289, CTRG_05298, CTRG_05384, CTRG_00317, CTRG_05688, PRP42, POL5, CTRG_04517, CET1, CTRG_05758, CTRG_05681,
MRPL3, BRF1, MKC1, SEN2, CDC60, CTRG_01627, CTRG_05047, CTRG_00585, CTRG_00733, CGT1, SPT6, ZCF30, CTRG_04592, CTRG_01147, WRS1, DAL81, CTRG_00025, CTRG_04125, CTRG_00276, RPB8, SEF1, PUS7, CTRG_03001, TAC1, HHF1,
CTRG_05878, CTRG_03581, PPR1, DUS4, CTRG_02553, CTRG_05933, CTRG_00195, MRR2, CTRG_01402, CTRG_02252, RPC40, CTRG_06236, DIM1, TEA1, TAF19, CTRG_04851, TRM12, CTRG_04456, PUT3, RPA135, CTRG_00812, RPO21, TRM1, DED81, TOA2,
CTRG_01279, CTRG_00381, CTRG_05956, CTRG_03421, SPT3, IRE1, CTF1, LIG1, CTRG_02675, ZCF25, ZCF15, SES1, MES1, CTRG_03240, CTRG_01011, CTRG_01089, CTRG_03803, CTRG_01094, UTP13, CTRG_00871, CTRG_03191, CTRG_03281, MRR1, CTRG_01416, CTRG_01391,
HHF22, RPC19, CTRG_03553, TOR1, CTRG_00972, PRP8, CTRG_00709, CDL1, CTRG_00781, CTRG_01397, CRZ1, ASG1, RPB7, TRM2, GAR1, CTRG_01540, GLN4, CTRG_03476, SPB1, CTRG_03347, THS1, CTRG_01273, CTRG_02199, RPC10, CTRG_05604,
RPP1, ZCF20, CTRG_03853, NCS2, CTRG_03283, CTRG_04782, CTRG_01720, CTRG_06108, RPB4, VAS1, STB5, DCR1, RPC53, CTRG_02619, SSU72, TPT1, SUA71, ERB1, CTRG_01006, CTA7, RRP6, CTRG_02079, LHP1, ZCF14, MSK1,
CTRG_06175, CTRG_01554, TSR1, MSF1, SUV3, PRS, CTRG_04853, PRP45, KRS1, TAF4, CTRG_02267, ABD1, CTRG_03749, CTRG_02810, CTRG_02562, RPA12, CNB1, CTRG_00433, CTRG_04450
